Disease: severe congenital neutropenia 5
Species: Saccharomyces cerevisiae S288C
Database: Alliance of Genome Resources disease annotations
Description: A severe congenital neutropenia characterized by neutropenia and neutrophil dysfunction, a lack of response to G-CSF, life-threatening infections, bone marrow fibrosis, and renal extramedullary hematopoiesis that has material basis in homozygous or compound heterozygous mutation in the VPS45 gene on chromosome 1q21.2.
Identifier: DOID:0112132
Synonyms: congenital neutropenia-bone marrow fibrosis-nephromegaly syndrome; congenital neutropenia-myelofibrosis-nephromegaly syndrome; SCN5; severe congenital neutropenia 5, autosomal recessive; VPS45 deficiency
Parent terms: is a severe congenital neutropenia; is a autosomal recessive disease
Evidence codes: IEA electronic annotation

Associated genes (1):
- VPS45 (Vps45p): implicated via orthology, IEA based on VPS45 (Hsa), vps-45 (Cel)
